Gene set: RPP40
Species: Homo sapiens
Database: Harmonizome dataset Pathway Commons Protein-Protein Interactions
Description: ribonuclease P/MRP 40kDa subunit.  (NCBI Entrez Gene Database, 10799)
Link: http://www.ncbi.nlm.nih.gov/gene/10799
Set type: interacting protein
Association: protein-protein associations from low-throughput or high-throughput protein-protein interaction data
Measurement: association by data aggregation

Genes (11):
RPP30 RFC3 POP7 POP1 NEDD8 RPP14 RPP25 RPP38 UBC SUMO1 RPP21
